Organism: Homo sapiens
Source: miEAA, GO Annotations indirect mature

microRNAs (332):
hsa-miR-4307, hsa-miR-1287-3p, hsa-miR-7854-3p, hsa-miR-1468-3p, hsa-miR-548ar-5p, hsa-miR-451a, hsa-miR-5582-3p, hsa-miR-29b-3p, hsa-miR-5588-5p, hsa-miR-339-5p, hsa-miR-412-3p, hsa-miR-548aw, hsa-miR-19a-3p, hsa-miR-1267, hsa-miR-548g-5p, hsa-miR-548ap-5p, hsa-miR-3692-3p, hsa-miR-95-5p, hsa-miR-6893-5p, hsa-miR-4467, hsa-miR-3065-5p, hsa-miR-4470, hsa-miR-6726-5p, hsa-miR-3618, hsa-miR-7845-5p,
hsa-miR-454-3p, hsa-miR-4659a-5p, hsa-miR-548a-3p, hsa-miR-1253, hsa-miR-6808-5p, hsa-miR-106b-5p, hsa-miR-4306, hsa-miR-548h-3p, hsa-miR-20a-5p, hsa-miR-200c-3p, hsa-miR-1271-3p, hsa-miR-6773-5p, hsa-miR-3134, hsa-miR-31-5p, hsa-miR-548e-3p, hsa-let-7e-5p, hsa-miR-301a-3p, hsa-miR-3616-5p, hsa-miR-4705, hsa-miR-7154-3p, hsa-miR-6827-5p, hsa-miR-2277-3p, hsa-miR-548ac, hsa-miR-4720-5p, hsa-miR-3529-3p,
hsa-miR-4516, hsa-miR-4531, hsa-miR-21-5p, hsa-miR-4300, hsa-miR-596, hsa-miR-541-3p, hsa-miR-370-3p, hsa-miR-6743-5p, hsa-miR-8061, hsa-miR-151a-5p, hsa-miR-4292, hsa-miR-127-5p, hsa-miR-3681-3p, hsa-miR-4435, hsa-miR-5190, hsa-miR-299-5p, hsa-miR-548ak, hsa-miR-211-5p, hsa-miR-6756-5p, hsa-miR-5192, hsa-miR-548f-3p, hsa-miR-888-3p, hsa-miR-4279, hsa-miR-4312, hsa-miR-197-3p,
hsa-miR-133a-3p, hsa-miR-30a-5p, hsa-miR-548h-5p, hsa-miR-4494, hsa-miR-122b-3p, hsa-miR-3658, hsa-miR-6824-5p, hsa-miR-4704-3p, hsa-miR-548as-5p, hsa-miR-6509-3p, hsa-miR-7844-5p, hsa-miR-6820-5p, hsa-miR-548d-5p, hsa-miR-1207-5p, hsa-miR-93-5p, hsa-miR-302a-5p, hsa-miR-5590-5p, hsa-miR-6748-3p, hsa-miR-6884-3p, hsa-miR-6789-5p, hsa-miR-4698, hsa-miR-4687-5p, hsa-miR-519a-3p, hsa-miR-26b-5p, hsa-miR-588,
hsa-miR-9-5p, hsa-miR-548b-5p, hsa-miR-132-3p, hsa-miR-548x-3p, hsa-miR-193a-3p, hsa-miR-423-5p, hsa-miR-6132, hsa-miR-21-3p, hsa-miR-576-3p, hsa-miR-124-3p, hsa-miR-4475, hsa-miR-920, hsa-miR-4441, hsa-miR-6853-5p, hsa-miR-25-3p, hsa-miR-367-3p, hsa-miR-665, hsa-miR-17-5p, hsa-miR-8084, hsa-miR-92b-3p, hsa-miR-3622b-5p, hsa-miR-548y, hsa-miR-548a-5p, hsa-miR-548au-5p, hsa-miR-505-3p,
hsa-miR-4659b-5p, hsa-miR-3184-5p, hsa-miR-7846-3p, hsa-miR-1292-5p, hsa-miR-6851-5p, hsa-miR-369-3p, hsa-miR-4428, hsa-miR-548bb-5p, hsa-miR-6090, hsa-miR-4763-3p, hsa-miR-92a-3p, hsa-miR-7847-3p, hsa-miR-573, hsa-miR-6813-5p, hsa-miR-6777-3p, hsa-miR-204-5p, hsa-miR-486-3p, hsa-miR-130b-3p, hsa-miR-6791-5p, hsa-miR-376a-5p, hsa-miR-548ad-5p, hsa-miR-20a-3p, hsa-miR-548o-5p, hsa-miR-3163, hsa-miR-19b-3p,
hsa-miR-519b-3p, hsa-miR-107, hsa-miR-548ae-3p, hsa-miR-4295, hsa-miR-548x-5p, hsa-miR-550b-2-5p, hsa-miR-548aj-3p, hsa-miR-34a-5p, hsa-miR-548am-3p, hsa-miR-129-2-3p, hsa-miR-4315, hsa-miR-128-3p, hsa-miR-6722-3p, hsa-miR-3666, hsa-miR-1268a, hsa-miR-340-5p, hsa-miR-548aq-5p, hsa-miR-548d-3p, hsa-miR-20b-5p, hsa-miR-6770-3p, hsa-miR-1252-3p, hsa-miR-302c-5p, hsa-miR-615-3p, hsa-miR-136-3p, hsa-miR-548w,
hsa-miR-548t-5p, hsa-miR-4463, hsa-miR-548c-3p, hsa-miR-550a-5p, hsa-miR-377-3p, hsa-miR-548ar-3p, hsa-miR-4656, hsa-miR-6749-3p, hsa-miR-429, hsa-miR-4779, hsa-miR-140-5p, hsa-miR-148b-3p, hsa-miR-301b-3p, hsa-miR-4276, hsa-miR-18a-5p, hsa-miR-4644, hsa-miR-30d-5p, hsa-miR-320e, hsa-miR-1279, hsa-miR-548am-5p, hsa-miR-324-5p, hsa-miR-6766-5p, hsa-miR-1234-3p, hsa-miR-548ay-5p, hsa-miR-6756-3p,
hsa-miR-200b-3p, hsa-miR-548bb-3p, hsa-miR-550a-3-5p, hsa-miR-203a-5p, hsa-miR-940, hsa-miR-221-3p, hsa-miR-3914, hsa-miR-4688, hsa-miR-106a-5p, hsa-miR-29b-2-5p, hsa-miR-4270, hsa-miR-658, hsa-miR-6724-5p, hsa-miR-4528, hsa-miR-6894-5p, hsa-miR-6832-3p, hsa-miR-18b-5p, hsa-miR-6721-5p, hsa-miR-4691-5p, hsa-miR-555, hsa-miR-1909-3p, hsa-miR-8485, hsa-miR-519d-3p, hsa-miR-1324, hsa-miR-455-5p,
hsa-miR-30b-5p, hsa-miR-129-5p, hsa-miR-548az-3p, hsa-miR-514a-5p, hsa-miR-193b-3p, hsa-miR-8065, hsa-miR-212-3p, hsa-miR-766-5p, hsa-miR-6836-5p, hsa-miR-4462, hsa-miR-216a-3p, hsa-miR-4421, hsa-miR-98-5p, hsa-miR-338-3p, hsa-miR-374a-5p, hsa-miR-4799-3p, hsa-miR-4490, hsa-miR-548aj-5p, hsa-miR-4735-3p, hsa-miR-4776-3p, hsa-miR-4802-3p, hsa-miR-7159-5p, hsa-miR-1193, hsa-miR-6792-3p, hsa-miR-7107-5p,
hsa-miR-30e-5p, hsa-miR-6886-3p, hsa-miR-27b-3p, hsa-miR-548s, hsa-miR-185-5p, hsa-miR-3127-3p, hsa-miR-5703, hsa-miR-548az-5p, hsa-miR-2681-5p, hsa-miR-4701-5p, hsa-miR-539-5p, hsa-miR-129-1-3p, hsa-miR-654-5p, hsa-miR-4719, hsa-miR-3620-3p, hsa-miR-6885-3p, hsa-miR-191-5p, hsa-miR-5699-3p, hsa-miR-185-3p, hsa-miR-548ab, hsa-miR-3662, hsa-miR-1251-5p, hsa-miR-561-3p, hsa-miR-5684, hsa-miR-130a-3p,
hsa-miR-2392, hsa-miR-6730-3p, hsa-miR-548z, hsa-miR-6805-5p, hsa-miR-3187-3p, hsa-miR-6779-3p, hsa-miR-3613-3p, hsa-miR-4760-5p, hsa-miR-5591-5p, hsa-miR-1252-5p, hsa-miR-602, hsa-miR-4787-5p, hsa-miR-139-3p, hsa-miR-6754-5p, hsa-miR-335-5p, hsa-miR-4790-5p, hsa-miR-6798-5p, hsa-miR-32-5p, hsa-miR-3689d, hsa-miR-548j-5p, hsa-miR-3192-5p, hsa-miR-6740-5p, hsa-miR-489-3p, hsa-miR-618, hsa-miR-6085,
hsa-miR-874-5p, hsa-miR-6882-5p, hsa-miR-4436b-5p, hsa-miR-504-5p, hsa-miR-3158-5p, hsa-miR-27a-3p, hsa-miR-30c-5p, hsa-miR-4795-5p, hsa-miR-548ah-3p, hsa-miR-296-5p, hsa-miR-4278, hsa-miR-548c-5p, hsa-miR-6082, hsa-miR-548i, hsa-miR-2355-5p, hsa-miR-363-3p, hsa-miR-4434, hsa-miR-3667-3p, hsa-miR-548j-3p, hsa-miR-5571-5p, hsa-miR-548ae-5p, hsa-miR-765, hsa-miR-559, hsa-miR-484, hsa-miR-138-5p,
hsa-miR-10b-5p, hsa-miR-432-3p, hsa-miR-145-5p, hsa-miR-548aq-3p, hsa-miR-526b-3p, hsa-miR-519c-3p, hsa-miR-548f-5p

microRNA set: spinal cord development (GO:0021510)
